GO term: protein-disulfide reductase activity
Species: Xenopus tropicalis
Database: Gene Ontology annotations
Description: Catalysis of the reaction: a protein with reduced sulfide groups = a protein with oxidized disulfide bonds.
Identifier: GO:0015035
Synonyms: peptide disulfide oxidoreductase activity; peptide disulphide oxidoreductase activity; protein disulfide oxidoreductase activity; protein disulfide-oxidoreductase activity; protein disulphide oxidoreductase activity
Parent terms: is a disulfide oxidoreductase activity; is a catalytic activity, acting on a protein
Child terms with annotated genes: flavin-dependent sulfhydryl oxidase activity (4); protein-disulfide reductase (glutathione) activity (1); protein-disulfide reductase [NAD(P)H] activity (6)
Aspect: molecular function
Evidence codes: IBA biological aspect of ancestor; IEA electronic annotation; ISS sequence or structural similarity

Genes annotated directly (7):
- chchd4 (coiled-coil-helix-coiled-coil-helix domain containing 4): enables, IEA; ISS; IBA
- ero1a (endoplasmic reticulum oxidoreductase alpha): enables, IEA
- ero1b (endoplasmic reticulum oxidoreductase beta): enables, IEA; IBA
- txn2 (thioredoxin 2): enables, IEA
- XB5909790 (MGC80314 protein): enables, IEA; IBA
- gfer (growth factor, augmenter of liver regeneration): enables, IEA
- dnajc10 (DnaJ heat shock protein family (Hsp40) member C10): enables, IEA; IBA

Genes annotated directly: enables, IBA (7):
coa7 glrx2 LOC100498068 LOC100498224 pdia6 txn XB5961763

Further genes annotated to more specific terms (9):
- nxn (nucleoredoxin)
- qsox1 (quiescin sulfhydryl oxidase 1)
- qsox2 (quiescin sulfhydryl oxidase 2)
- selenot (selenoprotein T)
- txndc12 (thioredoxin domain containing 12 (endoplasmic reticulum))
- txndc17 (thioredoxin domain containing 17)
- txnrd1 (thioredoxin reductase 1)
- txnrd2 (thioredoxin reductase 2)
- txnrd3 (thioredoxin reductase 3)
